Disease: cranial nerve disease
Species: Caenorhabditis elegans
Database: Alliance of Genome Resources disease annotations
Description: A neuropathy that is located in one of the twelve cranial nerves.
Identifier: DOID:5656
Synonyms: cranial nerve diseases; cranial nerve disorder; cranial nerve disorders; Cranial Neuropathies; Cranial Neuropathy; disorder of cranial nerve
Parent terms: is a neuropathy
Child terms with annotated genes: Vagus nerve disease (1); vestibulocochlear nerve disease (49); ocular motility disease (54); facial nerve disease (15); optic nerve disease (132); glossopharyngeal nerve disease (15); olfactory nerve disease (1); trigeminal nerve disease (3); Cranial Nerve Neoplasms (1)
Evidence codes: IEA electronic annotation

Associated genes (1):
- dbl-1 (Protein dbl-1): marker via orthology, IEA based on Bmp4 (Rno)

Further genes annotated to more specific terms (246):
acn-1, aco-2, age-1, ahr-1, ant-1.1, ant-1.2, ant-1.3, ant-1.4, aqp-1, aqp-2, aqp-3, aqp-7, aqp-8, atf-2, bec-1, ben-1, blos-9, C17H12.3, C27B7.7, C27H6.9, C33H5.16, C36B7.2, C45B11.6, C47E12.2, C53A5.16,
C55B7.3, cav-1, cav-2, cbp-1, cdk-5, cdka-1, ced-9, ceh-13, ceh-17, cey-1, chil-11, chil-13, chil-15, chil-17, chil-18, chil-2, chil-23, chil-24, chil-8, chin-1, cho-1, chpf-1, chpf-2, cht-1, cisd-1,
cki-2, cof-2, cog-1, coq-4, cpr-1, cpr-2, cpr-3, cpr-4, cpr-5, cpr-6, cpr-8, cpr-9, ctl-1, ctl-2, ctl-3, cyn-1, cyn-2, cyn-3, cyn-7, cyp-23A1, cyp-33A1, cyp-33B1, cyp-33C1, cyp-33C11, cyp-33C12,
cyp-33C2, cyp-33C3, cyp-33C4, cyp-33C5, cyp-33C6, cyp-33C7, cyp-33C8, cyp-33C9, cyp-33D1, cyp-33D3, cyp-33E1, cyp-33E2, cyp-34A1, cyp-34A10, cyp-34A2, cyp-34A5, cyp-34A6, cyp-34A7, cyp-34A8, cyp-34A9, cyp-35A1, cyp-35A2, cyp-35A3, cyp-35A4, cyp-35A5,
cyp-35B1, cyp-35B2, cyp-35B3, cyp-35C1, cyp-35D1, cyp-36A1, dach-1, daf-1, daf-2, ddp-1, dhs-22, dna-2, drp-1, dyf-11, dyf-2, eat-3, egl-15, F10G8.1, F22G12.4, F25B4.7, F26E4.7, F32H5.1, F35A5.1, F47B3.7, F53E2.2,
F59F5.3, fdx-2, frm-3, glt-4, gst-10, gst-23, H43I07.1, hif-1, hlh-1, hmg-5, hsp-60, hum-6, irk-3, jun-1, K03B8.6, K07F5.8, kars-1, kin-1, kin-10, klc-2, klp-12, let-756, lev-9, lgc-37, lin-2,
maf-1, mcat-1, mec-12, mec-7, mecr-1, mecr-2, mks-3, mks-5, mthf-1, mtss-1, myo-1, myo-2, myo-3, myo-5, myrf-1, myrf-2, ndua-5, nep-2, nep-3, nep-6, nfm-1, nhx-5, nphp-1, nphp-4, pat-3,
pbo-1, pes-1, pezo-1, polg-1, prkl-1, prps-1, pvf-1, rab-18, rad-8, rbg-1, rbg-2, rho-1, rnh-1.0, rnr-1, rnr-2, rom-5, rpl-24, sax-3, sdha-1, sdha-2, sec-31, sek-1, sem-4, skp-1, sma-2,
sma-4, sma-6, smgl-1, snb-1, snb-2, snfc-5, sod-1, sod-2, sod-3, sod-5, spg-7, T22F3.12, tag-68, tbb-1, tbb-2, tbb-4, tbc-20, tbce-1, tdp-1, tin-13, tmem-218, top-3A, trxr-1, twnk-1, unc-104,
unc-2, unc-40, unc-54, unc-55, unc-68, vab-23, vab-3, ver-1, ver-3, ver-4, vps-22, W01A11.1, W04G3.5, W07B8.4, wah-1, xpd-1, Y48G9A.9, Y62E10A.6, ymel-1, ZK484.7, ZK930.2
